Organism: Caenorhabditis elegans
Source: WormBase anatomy annotations (part 2 of 2)

Genes expressed here: enriched, WBPaper00036375, continued:
F57H12.6, rml-4, zip-8, camt-1, T08B1.1, C50D2.6, gar-3, cogc-2, dmd-6, T22C8.3, F18C5.10, nhr-161, figo-1, F09F7.5, mtm-10, C06A6.2, bet-1, F44E2.3, efhd-1, pqn-53, zoo-1, sorb-1, vps-15, C44H9.6, nlp-50,
T10B11.6, Y46E12BL.2, gmeb-2, arrd-22, nuaf-6, F44E2.7, txt-9, cah-1, H28G03.2, F27D4.6, C37C3.2, zfyv-19, apl-1, C33D9.5, F46B6.4, F31A3.5, lin-26, R07G3.7, gpr-158, clec-64, C56A3.4, unc-16, C41A3.2, acn-1, pmk-1,
K08E7.5, mekk-3, tag-340, cki-2, unc-132, unc-25, del-5, lin-1, C32F10.4, Y62H9A.13, unc-30, F08G12.1, par-2, prpf-4, magu-4, uig-1, twk-17, acp-5, K02E7.6, T02E9.5, peb-1, C17H11.1, tag-278, pde-4, K05F1.10,
let-413, avr-14, mltn-9, egl-27, mel-11, F53B6.7, K10D3.4, dgn-1, noca-2, cyp-13B1, degt-1, cla-1, snx-13, ghi-1, daf-19, T10H10.2, F19B2.5, nrde-1, lis-1, tpa-1, clec-186, tps-1, let-805, C01F1.5, nhr-50,
taf-10, exc-4, shw-3, fkh-8, Y47H10A.5, H25P19.1, nfm-1, dpf-3, hsb-1, B0228.7, C32D5.10, K09C4.5, dop-6, hpo-10, lpr-1, ttyh-1, dhhc-7, hsp-6, C05D12.4, sym-4, cogc-8, T21H3.5, F44E5.4, Y110A7A.7, wdr-62,
dgk-4, gck-1, C13F10.1, D1025.1, ced-5, sir-2.2, nhr-23, ckk-1, C03B1.7, R08D7.4, Y37A1B.7, R10E4.3, T03F1.6, epg-4, nsy-1, Y20F4.4, mtk-1, C06E7.2, ZC449.1, akt-2, ddx-17, T05A12.4, pxf-1, Y102A11A.3, H42K12.3,
math-40, srab-9, mbk-1, kqt-2, C03A3.2, T12D8.5, dpy-10, mdmh-35, R09B5.11, Y102A11A.1, pes-4, rme-6, sec-62, R01E6.7, ttll-4, Y48A6C.1, ZK822.1, R07E3.6

Genes expressed here: enriched, WBPaper00036375; WBPaper00037950 (187):
C46G7.1, glr-4, unc-98, gpc-2, D2085.7, T23F2.3, ech-9, ccdc-47, fbxa-24, R10E4.1, endu-2, Y71H2B.5, unc-83, nlp-18, R151.1, twk-8, C14C6.2, cccp-1, tes-1, dod-3, acox-1.5, R12E2.11, clec-265, R08E3.3, C50F4.1,
ztf-7, kcnl-4, T04F8.3, T23G7.2, ttr-23, Y47H9C.1, npr-43, klf-1, Y71G10AR.4, zig-1, tmie-1, cnb-1, C08F11.13, T19D7.6, H20E11.3, egl-46, zmp-2, T14B1.1, nfki-1, fbxa-13, M176.5, K01A11.1, ida-1, msa-1, nlt-1,
chdp-1, ctsa-4.1, snt-6, nlp-40, num-1, dpy-27, rsp-1, deg-3, C05D12.3, T19D12.6, nhr-109, W02G9.4, flp-15, T19D12.4, kin-1, xpo-1, Y41D4B.18, F46G11.4, emre-1, ZK673.1, Y82E9BR.17, nhr-88, spp-18, ctsa-1.2, fbxa-14,
elo-2, jnk-1, Y71H2B.4, frm-8, T16G1.4, K09F6.10, strt-10, col-101, pmp-1, pho-4, sup-1, gro-1, cic-1, rab-3, sto-4, nhr-107, W03G11.4, tre-2, pdl-1, Y54G11A.4, ins-35, cal-4, ric-4, lron-3, Y49E10.18,
nipi-3, F31F7.1, F54B11.5, idhg-1, Y48G9A.7, T16G1.7, cyp-35A2, cpt-4, spp-8, C33A12.4, hlh-11, fbxa-216, glb-25, B0507.9, snb-2, acs-14, des-2, D2096.10, hpo-30, kola-3, pals-23, Y116F11A.6, unc-14, ctsa-4.2, K06H7.2,
cpr-9, nlp-13, cpx-1, rgs-4, mec-17, dct-1, lmp-1, mtch-1, F35F10.4, ndx-1, ctn-1, tag-10, cah-2, C18H9.6, Y113G7B.11, crn-6, cpr-5, glb-11, F56A11.5, R02F2.1, F01D5.5, lgc-12, Y51H4A.25, F39G3.5, M03C11.1,
ipla-7, mef-2, mec-3, snt-4, clec-17, C16B8.3, K08E7.6, C02F5.3, C31H5.6, DH11.5, F52B11.2, cpna-4, unc-26, his-72, C23H3.9, ric-19, parg-1, W04B5.3, F47B8.3, clec-42, tir-1, cest-25, unc-103, pab-1, tif-1A,
gldi-9, valv-1, tmem-135, C07A9.9, nhr-45, sec-61.B, sysm-1, agns-1, nipa-1, C03G6.17, tmem-132, golg-4

Genes expressed here: enriched, WBPaper00036375; WBPaper00061340 (29):
aspm-1, bath-38, C02B10.3, cdh-12, cutl-20, cyd-1, ect-2, elof-1, epg-8, F19B10.1, frm-2, frm-4, hil-3, hmg-1.1, hmg-1.2, hrpa-1, igcm-4, K03H1.7, lin-17, M01B12.4, ncam-1, pup-2, rabr-1, sap-49, shc-2,
swsn-4, ugt-50, unc-86, Y94H6A.3

Genes expressed here: enriched, WBPaper00036375; WBPaper00061651 (11):
cgef-1, clip-1, dgk-5, hecw-1, ift-81, inx-19, lin-25, nlp-45, nssp-72, rol-6, tbx-2

Genes expressed here: enriched, WBPaper00036375; WBPaper00037950; WBPaper00061651 (5):
- atic-1 (Bifunctional purine biosynthesis protein ATIC;Phosphoribosylaminoimidazolecarboxamide formyltransferase)
- tbc-8 (Rab GTPase-activating protein tbc-8)
- C05E11.6 (uncharacterized protein)
- tpan-1 (Antitoxin)
- har-1 (Hemiasterlin resistant protein 1)

Genes expressed here: enriched, WBPaper00037950 (671):
scrm-4, Y73B6BL.27, pdi-1, F59A2.5, W09C5.1, glc-4, Y43F4B.10, ubc-16, Y41C4A.12, gpd-3, ttr-37, prdx-3, cnc-2, hum-5, pat-3, cpr-3, str-7, ZK1320.2, F52E1.14, F09E5.3, tbce-1, C51E3.10, C45G9.12, zip-10, F47B8.2,
pals-25, glb-18, F58H1.7, rae-1, nssp-19, K03D3.2, nduf-7, math-15, vha-6, hrpk-1, rps-14, Y38H6C.23, C25E10.13, rps-16, unc-97, sdz-24, baf-1, tnc-2, Y46G5A.20, mrpl-13, inx-16, nlp-80, F46C5.2, F32D8.5, fil-2,
C34C12.6, fbxa-76, Y54G2A.52, cat-4, glrx-21, elo-9, F22F1.3, ZC449.2, snrp-3, F49F1.5, fbxa-54, rps-28, asah-1, Y22D7AL.15, K04F1.9, nspg-6, K08E4.2, T20G5.9, asp-3, C32H11.4, T05E7.1, aqp-8, T10B10.4, Y104H12D.2, fnta-1,
F38A6.5, ulp-4, pals-19, F12A10.1, C17E4.11, F42H10.6, sgk-1, spp-2, W03C9.5, vps-25, odr-8, C08E8.4, C27A2.8, flp-18, F30A10.9, pnk-1, F44E2.6, C44H9.5, clc-15, rps-13, R12G8.1, nspg-14, tmed-4, R02F11.1, nlp-4,
C03D6.1, C26C6.10, M04C9.3, aex-6, VZK822L.2, scpl-1, F10G2.1, nssp-15, mrps-33, lipl-2, bus-6, fat-4, T26H5.10, F10E9.12, rpl-12, T23F4.2, C04H4.1, F55C10.5, F59B1.8, mrpl-48, B0495.7, col-137, F09B12.3, F37B12.3, D1054.8,
rnf-121, Y37D8A.6, cdr-6, dph-5, elmd-1, gclm-1, T28A11.19, F53F4.16, zipt-13, nssp-23, C09E9.1, clec-7, egl-21, lsm-5, nssp-52, skr-5, T10B5.7, F59A7.2, marb-1, nlp-11, rplp-1, F58F9.3, hsp-12.6, cpg-18, Y32F6A.4,
btb-16, mrpl-53, H14E04.3, ins-11, pho-1, ugt-22, rpl-14, ndua-12, mtm-6, tag-120, svct-1, Y39G8B.9, vha-4, ttr-27, srv-36, C25F9.10, lmtr-5, pghm-1, hmg-11, rpl-4, ent-4, rpl-11.2, T25D10.1, R07C12.2, mrpl-17,
Y54E5A.5, apc-11, T19D12.2, ZK1320.3, W02A2.9, atg-16.2, W09G3.6, Y62E10A.13, F55B12.10, nlp-10, C25H3.14, Y69E1A.5, ugtp-1, K02A6.3, vhl-1, ZK353.10, nuo-6, eef-2, C17H12.8, ttr-22, Y44A6D.3, spp-31, ndua-5, col-160, F26F12.8,
rpb-3, C08G5.7, sms-3, tsp-1, Y22D7AL.6, asm-2, pals-22, clc-24, rps-20, F59D12.2, Y47H9C.8, lsm-7, fil-1, mel-26, F15G9.1, ttr-48, C05D9.9, mrpl-34, cdd-1, col-147, copz-1, fbxa-6, phip-1, F35F10.7, gcy-12,
grwd-1, mlc-5, F55A11.6, C36C5.15, copd-1, C44H4.8, srz-56, T13C5.3, D2007.1, coa-3, T01C1.4, cdr-2, nspg-7.1, his-71, tbb-6, C36C5.14, nssp-53, C50B8.4, nssp-63, sup-10, F28B3.10, C33A12.3, C25F9.11, elp-1, arl-5,
F42A10.6, tpra-1, flp-9, nuo-2, ZK1067.4, Y71H2AL.2, spcs-1, F42C5.9, ven-1, R11D1.13, T20D4.10, T20B3.14, F09E10.7, pelo-1, hot-4, exh-1, F31D4.2, arv-1, T10G3.1, cep-1, strm-1, prmt-7, nssp-20, hif-1, nlp-12,
gda-1, fbxa-59, W02D3.12, tbcc-1, clec-65, fbxa-105, F10E7.9, F45H10.2, nxnr-1, Y9C9A.8, rab-35, nspg-9, C41G7.8, ZC190.4, C14A4.6, F55B11.4, F48C5.2, irg-4, F53C3.6, pals-18, ndk-1, T06F4.1, chch-3, nduf-11, acbp-8,
T21D12.14, T21D12.12, ntl-3, phat-6, H23N18.6, lys-2, ostf-4, nssp-12, Y41E3.22, F57G8.7, ZC412.10, set-27, F58E2.2, rps-17, wdr-83, nlp-79, ins-7, nlp-7, W09G12.9, elo-5, vab-9, sel-9, znf-593, dnj-23, phat-7,
acp-7, spig-13, glrx-22, ZK899.7, rga-1, C07E3.9, fbxa-61, lars-1, gst-27, flp-5, C46F2.1, Y43F8C.13, F28H7.3, F35E12.9, srw-86, D1022.4, R151.10, C46F11.5, nhr-97, toh-1, nssp-45, nspg-12, F35C11.7, nmt-1, Y65B4BR.1,
flp-22, nspb-12, prel-1, W02C12.2, Y32F6A.5, vab-8, rps-3, Y69A2AL.2, abhd-3.2, col-176, gst-6, D1014.4, elo-6, mpc-2, fbxa-65, Y110A2AL.3, tftc-1, ZK673.2, clec-160, nhr-20, cytb-5.2, asah-2, F17B5.8, alp-1, ndua-13,
txt-14, ttr-17, K11H3.5, tsp-4, ZK632.4, nstp-10, egal-1, C34D10.1, ocrl-1, rotr-1, nhr-31, tsp-21, col-146, dod-24, R07G3.8, Y54F10BM.6, B0281.3, pqn-68, lec-9, F47B10.5, Y44A6D.7, rplp-0, ZK669.3, adah-1, Y50D4B.1,
M03F8.6, clec-85, lec-6, gphr-2, dhhc-3, ZK1307.3, dcs-1, unc-129, F22F4.4, clec-165, otub-1, C15C8.7, irg-5, nduf-9, R10H10.3, fbxa-63, flp-24, phat-3, F36G3.2, col-90, clec-258, gst-1, B0024.4, lipt-1, marc-4,
Y53G8AL.4, rpb-10, nlp-17, Y47D3A.20, fkb-4, C06B8.2, ndub-10, vps-28, set-30, dod-22, B0205.13, drr-1, eef-1G, C18D4.4, natb-1, moc-2, mdt-31, clc-26, mrpl-12, F49H12.4, hmgs-1, his-35, rnr-2, sec-22, B0507.2,
spi-2, ndub-5, D1086.2, F23D12.7, bca-2, ooc-5, dyrb-1, T10F2.5, algn-7, ikb-1, gst-7, W08F4.11, C47E12.2, R12B2.2, C54D10.3, rps-5, gst-3, C31H5.4, F09E5.11, H20E11.1, dohh-1, cth-1, C53C7.5, F21C10.9, aqp-1,
K09H9.5, him-4, mpz-5, M60.4, pyk-2, Y38A10A.7, erp-44.2, hot-6, ZK1067.3, cyn-11, mrps-24, R10E4.9, feh-1, ztf-18, Y106G6H.8, nssp-65, F46F2.3, drn-1, hsp-17, F08B4.3, eef-1B.2, fis-2, C17H12.6, F54F12.2, T20D4.12,
tofu-5, C25G4.2, pfd-2, Y48G10A.6, exos-9, fem-1, F01D5.1, K02G10.5, tag-267, W02D7.11, pals-17, argk-1, elt-7, slc-25A18.1, ZK1128.7, ngp-1, C11D2.4, F28B3.6, unc-1, C53C11.2, ttx-7, mec-7, T23B3.2, mlc-3, nfs-1,
C49C3.8, C11D2.7, spp-25, Y71H2AM.11, F44E2.9, bra-1, E04D5.4, sqv-8, ndua-1, K10B2.4, fbxa-21, nlp-15, T20D4.11, tsct-1, ZK813.4, C01G10.5, C49A1.10, cest-13, R01H2.7, pyk-1, nssp-3, W09G12.10, C34C12.8, R07E3.4, ttr-8,
ZK154.4, C16C10.4, Y49G5A.1, D1007.4, ugt-58, nhr-108, paxt-1, F22B8.7, Y32F6B.1, hot-5, mff-1, mce-1, ttr-54, F38A1.9, gfi-1, C46F11.6, ave-1, Y43C5A.2, C23H5.8, K10D3.6, ugt-18, nhr-137, E04F6.9, sshk-1, nssp-4,
glam-1, C36C5.12, clec-60, tmed-10, C44B11.6, let-522, clec-36, cbp-2, ahsa-1, asp-5, dhs-12, F46G10.1, F45E12.5, hap-1, F10E7.5, E02C12.6, soem-1, rab-39, Y37F4.7, fat-3, Y43C5A.3, T19C3.3, ttll-5, T10B10.8, C18A11.1,
exc-13, C45E5.1, C27D9.2, T19A6.1, ets-10, tbc-1, T21H3.1, T19C4.5, hrg-1, fbxa-37, C54D10.13, flp-14, C34F6.11, rpl-17, Y37D8A.16, C03A3.1, C29F3.7, bcl-7, Y54F10AM.6, T12A7.2, nduf-5, nobh-1, oig-3, phat-8, nuaf-1,
F31D4.8, lir-3, asp-2, F35F10.13, pxd-1, B0546.4, csq-1, T20B12.7, Y54F10AR.1, clec-50, str-174, nuo-4, cisd-1, unc-119, rpoa-12, mmcm-1, nssp-60, Y54F10AR.2, F22E5.1, pat-10, pho-9, cal-8, F35E12.6, ubl-5, rhi-1,
hmit-1.3, gsr-1, vem-1, inx-15, C46C2.2, znf-622, isp-1, C46H11.10, cri-3, hgo-1, C25H3.10, egas-4, maoc-1, T06E6.10, hint-1, lec-4, cpz-2, hprt-1, C26E1.2, B0457.6, toc-1

Genes expressed here: enriched, WBPaper00037950; WBPaper00061651 (13):
- AH9.6 (uncharacterized protein)
- C37A5.11 (Very-long-chain 3-oxoacyl-CoA synthase)
- cfap-20 (Cilia- and flagella-associated protein 20)
- F59F3.6 (Potassium channel tetramerization-type BTB domain-containing protein)
- H10D18.5 (DUF7153 domain-containing protein)
- moma-1 (MICOS complex subunit MIC27)
- nlp-66 (Neuropeptide-Like Protein)
- nssp-67 (Neuropeptide-Like Protein)
- nssp-82 (Neuropeptide-Like Protein)
- pgal-1 (putative peptidyl-alpha-hydroxyglycine alpha-amidating lyase pgal-1)
- R11G10.3 (Serpentine Receptor, class Z)
- rgs-7 (C2 domain-containing protein;RGS domain-containing protein;Regulator of G-protein signaling rgs-7)
- T05C12.11 (uncharacterized protein)

Genes expressed here: enriched, WBPaper00061340 (263):
citk-2, K02B12.2, gogo-1, lin-32, rig-5, smu-2, thk-1, air-1, ztf-11, kbp-2, fbxb-100, swsn-9, F40G9.6, ska-3, cya-1, ZK930.6, nop-1, ctf-18, fbxc-18, T14F9.2, sgo-1, fbxb-44, hcp-6, ttc-5, F49B2.9,
C46C11.4, clc-31, htz-1, tost-1, C40A11.4, C16B8.4, nssp-59, knl-3, sas-7, smc-3, ced-11, jbts-14, apr-1, Y51H7C.15, fbxb-8, riok-1, hlh-3, sdz-14, clec-266, plk-1, ced-4, mix-1, arrd-1, hst-2, fbxb-54,
C05G5.5, sem-5, pold-2, gfi-3, cyb-1, mab-20, ceh-43, F26F4.8, cdl-1, hmg-6, klp-19, lelo-3, ceh-31, atz-1, C09G4.4, zyg-1, wapl-1, ced-8, C36B1.14, bmk-1, spd-2, kbp-1, Y47G6A.31, cav-1, C50F4.6,
agr-1, Y45G5AM.7, fbxb-42, him-10, T16A1.10, W04A8.1, tbb-4, tofu-6, E01G4.5, cdk-1, fbxb-10, pri-1, orc-3, wee-1.3, F58F9.1, cdk-4, smrn-1, spdl-1, C06E1.1, unc-61, sto-1, dyf-7, kle-2, M01D1.12, dex-1,
bub-3, ast-1, rfc-4, pri-2, T23C6.4, let-418, ctf-8, F45E4.6, F33H2.3, ndc-80, F53H1.4, sox-2, C24H12.2, C39E9.12, sas-5, M03B6.4, gmn-1, ins-3, brd-1, cdt-1, sws-1, unc-84, pola-1, fbxb-65, fbxc-19,
pcn-1, pif-1, igcm-3, Y41D4A.3, hcp-4, rfc-3, fbxb-45, cks-1, citk-1, T04H1.5, Y69A2AR.28, F19G12.1, ccb-2, fbxb-70, T05H4.11, cyb-3, F54E7.9, cht-1, mes-4, capg-2, fbxb-111, lron-11, fbxb-102, orc-1, rsa-2,
toe-2, air-2, col-111, fbxb-43, ZK1248.19, lin-53, aqp-6, mel-28, smc-4, erh-2, tpxl-1, cpf-1, lin-35, F48E3.6, C39B5.2, fbxb-41, cec-5, Y64G10A.7, mdss-1, kvs-2, asp-4, C08F1.10, C04A11.2, snr-3, cye-1,
fbxb-66, csc-1, Y47D3A.1, R04A9.7, F21D9.11, sptf-1, mcm-4, C43D7.8, T25E12.6, Y17G9B.2, nssp-75, zen-4, fbxb-37, skr-21, div-1, chaf-1, E02C12.11, AH9.3, fbxl-2, hil-2, sdz-9, F44F1.6, lipl-7, C03D6.9, F54D5.5,
fzy-1, C27A7.5, set-1, F22E5.20, sld-5, Y27F2A.8, hcp-3, cutl-29, rab-10, T04D1.2, Y71F9AL.6, rif-1.1, mzt-1, rba-1, sdz-4, rnr-1, clec-113, enee-1, bub-1, Y75B8A.18, Y51H4A.1, Y37E3.30, ceh-8, C08F1.6, cec-8,
lem-3, F19G12.3, C24H12.1, M110.9, fbxb-105, scc-1, gcna-1, Y23H5A.2, hcp-1, npp-16, her-1, Y71F9AL.7, unc-39, tag-342, let-504, ces-2, T27A1.2, Y46G5A.8, ify-1, rsa-1, mis-12, ham-1, psf-3, ung-1, ins-2,
sdz-10, mcm-7, C06E7.4, Y17D7C.6, duxl-1, top-2, coel-1, knl-2, mom-5, hcp-2, skpt-1, fbxb-18, cdc-25.2

Genes expressed here: enriched, WBPaper00061651 (55):
M110.8 Y97E10AL.1 bbs-8 C01G5.25 bbs-2 Y43F8B.2 nssp-33 K07C10.3 K03H6.5 K04C2.3 lgc-47 bbs-5 nssp-35 Y51H7BR.8 arrd-15 C50B8.5 T15B7.15 B0207.2 F56C4.1 F32B4.5 C14A11.5 cutl-15 lips-1 ZK512.7 eat-4
pnc-1 mks-2 E04F6.10 C45G9.14 lurp-1 gbb-2 Y15E3A.3 C45G9.11 F49E12.8 gnrr-6 ser-2 gasr-8 D1081.6 zchc-1A ogr-2 osm-6 bbs-4 Y11D7A.8 lec-3 twnk-1 cbp-3 dop-4 glna-3 Y41C4A.17 F22B5.4
dyf-18 ifta-2 ift-20 lim-7 Y113G7A.16

Further genes annotated to more specific terms (248):
tag-68, mksr-1, C40H5.2, K04C2.7, tmem-218, lgc-9, T27E4.7, lgc-20, mks-3, srt-69, marc-3, C18D4.6, nssp-71, npr-30, T10B5.4, best-23, klp-13, nhr-194, arcp-1, bbs-9, F14B6.2, grd-12, nssp-88, cnc-6, hum-2,
str-162, nssp-24, ceh-18, nspf-3, pmr-1, ceh-44, ccep-290, F32H2.7, osta-1, twk-9, srx-123, ceh-88, F13E6.2, srsx-7, F41E7.9, picc-1, tent-5, dyf-11, xbx-1, K10C8.4, ceh-82, arl-3, tyra-3, zmp-5, K01B6.4,
gst-40, Y50C1A.2, ncx-5, F53B1.3, nssp-32, Y38E10A.28, set-11, gnrr-7, flp-3, R07A4.2, trp-4, efn-2, F32B5.1, ptp-8, ceh-39, inso-1, sri-1, F36H9.7, nssp-7, F40F8.5, sym-2, fbxc-41, ZC443.2, R07E5.17, dyf-3,
W05B10.6, arl-13, D1022.9, lev-1, amt-3, che-12, Y53G8AM.4, Y50E8A.5, R11G1.1, tub-1, dsl-4, iglr-3, bbln-1, F39H12.3, R10H1.1, F45H10.5, C48E7.6, ceh-30, F38G1.3, K11H12.7, dyf-6, arl-6, F41G4.7, C04A11.1, F07A11.1,
F59G1.4, hrg-11.4, glc-2, sru-12, nhr-183, ift-139, dyla-1, ZC404.16, ttr-3, calf-1, lgc-41, kcnl-1, F47D12.7, lron-13, daf-10, F10E9.1, che-13, K09H11.6, clc-6, tmem-231, F56F10.2, flp-27, K08F8.7, F58H7.1, che-3,
Y65A5A.1, tctn-1, dhhc-11, F48E3.9, Y116A8C.29, Y105E8A.32, T05H4.3, dylt-2, del-3, oig-1, maph-9, che-2, ceh-74, F41C3.7, ZC581.10, ace-1, rimb-1, ZC13.2, Y102A11A.9, nhr-230, unc-7, ceh-89, F13D12.8, med-2, dyf-1,
C08G9.1, egl-6, flp-25, rab-28, asic-2, unc-58, lgc-38, C10A4.3, ets-5, F58A6.2, nphp-2, unc-47, nca-2, gar-1, nphp-4, cysl-1, W10G6.6, srsx-6, acr-5, wdr-60, dyf-2, seb-3, ZC581.3, dnj-25, T21B4.15,
cutl-23, molo-1, F48E3.2, nphp-1, glb-16, pitp-1, bbs-1, mks-5, grd-8, F01E11.3, dhc-3, T25B9.3, clec-153, F53G12.4, tba-9, osm-5, R05G6.5, srh-62, arrd-16, T05F1.7, nssp-13, mfsd-6, dmsr-3, cls-1, T08G11.3,
R02E12.4, xbx-4, C44B11.1, ceph-41, srh-28, srb-5, C43H6.6, frpr-9, mksr-2, ocr-2, ent-7, K10C2.2, T14B4.8, T02G5.3, tmem-17, mks-6, aqp-12, ceh-41, wht-3, F16C3.2, fbxa-137, dyf-5, F16C3.3, lag-2, lgc-10,
npr-3, lron-5, dyf-13, Y34B4A.4, C08D8.7, ubql-1, acr-24, ZK813.5, arrd-4, ceh-21, npr-27, T05F1.15, mec-9, C38C5.1, F45E1.1, tmem-107, Y17D7B.10, asd-2, mks-1, nsy-7, fipr-5, T05B9.2, R01H2.8

Structure: OLL
Neuron class of two neurons with ciliated endings in the lateral outer labial sensilla.
Identifier: WBbt:0006847
Parent terms: is a outer labial neuron
Child terms with annotated genes: OLLR (354); OLLL (447)
